Disease: oligoasthenoteratozoospermia
Species: Mus musculus
Database: Rat Genome Database disease ontology annotations
Description: A form of male infertility that is characterized by a combination of low number or oligozoospermia, poor motility or asthenozoospermia, and abnormal shape or teratozoospermia of sperms. OAT is the most common cause of male subfertility.
Identifier: DOID:0070311
Synonyms: OAT; oligoasthenoteratospermia; oligoasthenoteratozoospermias
Parent terms: is a oligospermia; is a Asthenozoospermia; is a Teratozoospermia
Evidence codes: IAGP association of genotype and phenotype; ISO sequence orthology

Genes annotated directly (5):
- Bcorl1 (BCL6 co-repressor-like 1): ISO from ClinVar PMID:32376790
- Klhl33 (kelch-like 33): ISO from ClinVar
- Mdc1 (mediator of DNA damage checkpoint 1): ISO from ClinVar PMID:16377563
- Mlh3 (mutL homolog 3): ISO from ClinVar PMID:25741868
- Tcfl5 (transcription factor-like 5 (basic helix-loop-helix)): ISO from ClinVar PMID:34931239

Genes annotated directly: IAGP from MouseDO (9):
- Agfg1 (ArfGAP with FG repeats 1)
- Ccdc157 (coiled-coil domain containing 157)
- Cfap58 (cilia and flagella associated protein 58)
- Cfap61 (cilia and flagella associated protein 61)
- Cfap70 (cilia and flagella associated protein 70)
- Mlx (MAX-like protein X)
- Poc1b (POC1 centriolar protein B)
- Ppp4c (protein phosphatase 4, catalytic subunit)
- Spata20 (spermatogenesis associated 20)
